Desmoid tumor
Homo sapiens, Orphanet rare diseases and associated genes

A desmoid tumor (DT) is a benign, locally invasive soft tissue tumor associated with a high recurrence rate but with no metastatic potential.

Identifier: ORPHA:873
Parent terms: is a Rare soft tissue tumor

Associated genes (2):
- APC (APC regulator of Wnt signaling pathway): disease-causing somatic mutation(s)
- CTNNB1 (catenin beta 1): disease-causing somatic mutation(s)
